Lilium davidii: curated Gene Ontology annotations
Source: UniProt-GOA
Evidence codes: IDA direct assay

cytoplasm (cellular component, GO:0005737)
- P84994 (Villin-like protein ABP41): located in, IDA PMID:15557101

actin cytoskeleton organization (biological process, GO:0030036)
- P84994: involved in, IDA PMID:15557101

actin filament depolymerization (biological process, GO:0030042)
- P84994: involved in, IDA PMID:15557101

actin filament polymerization (biological process, GO:0030041)
- P84994: involved in, IDA PMID:15557101

actin filament severing (biological process, GO:0051014)
- P84994: involved in, IDA PMID:15557101

pollen tube growth (biological process, GO:0009860)
- P84994: involved in, IDA PMID:15557101
